Organism: Saccharomyces cerevisiae S288C
Source: Gene Ontology annotations
Aspect: molecular function
Evidence codes: IDA direct assay

Genes annotated directly (1):
- STE20 (mitogen-activated protein kinase kinase kinase kinase STE20): enables, IDA (part of cellular response to hydrogen peroxide) PMID:15652479

GO term: histone H2BS14 kinase activity
Catalysis of the reaction: histone H2B-serine (position 14) + ATP = histone H2B-phosphoserine (position 14) + ADP. This reaction is the addition of a phosphate group to the serine residue at position 14 of histone H2B.
Identifier: GO:0044025
Synonyms: histone kinase activity (H2B-S14 specific); histone serine kinase activity (H2B-S14 specific); histone-serine kinase activity (H2B-S14 specific)
Parent terms: is a protein serine/threonine kinase activity; is a histone H2B kinase activity
